Gene list: PIP2(20:1(11Z)/16:0)
Species: Homo sapiens
Database: Harmonizome dataset HMDB Metabolites of Enzymes
Link: http://www.hmdb.ca/metabolites/HMDB10115
Set type: metabolite
Association: protein-metabolite associations by manual literature curation
Measurement: association by literature curation

Genes (80):
PIP4P2, PLCG2, ATP10D, PLCXD2, PLSCR5, PIGV, PLCB2, PIGA, ATP11C, ATP8A2, PLCB3, ATP8B3, TPTE2, PLCE1, PLSCR2, ATP11A, PIK3C3, PIGG, PIGL, PLCZ1, ATP8B4, PLCH2, PREX1, ACAP1, PIGU,
PLCD1, PITPNM3, PIGX, PLSCR4, INPP5D, PIGB, ATP8B1, PISD, PIGF, ATP8A1, PLA1A, PITPNC1, CAVIN2, ASAP1, PLCH1, PITPNM1, ATP9A, PIGY, PIGQ, ATP10B, PIGO, PIK3CG, PIGT, PIGC, PTDSS1,
PLSCR1, PLCB1, PLCXD3, PLTP, PTEN, PIGM, PLCD4, PIGW, PTDSS2, PLSCR3, PITPNM2, PIK3CA, ATP8B2, PIK3CD, PIGZ, PLCB4, PLCG1, PIGH, PITPNA, PLEKHA8, PIP4P1, PITPNB, PIGS, PLCD3, ATP10A,
PLCXD1, PIK3CB, INPPL1, ATP11B, PIGN
